Organism: Homo sapiens
Source: Harmonizome dataset DisGeNET Gene-Disease Associations
Set type: disease
Association: gene-disease associations curated from genetic association studies
Measurement: genetic association by data aggregation from genome-wide association and other genetic association studies

Genes (8):
CGA CHST3 HSD17B3 HSD3B2 MT2A MTNR1B POMC TMPRSS6

Gene list: 3 Beta-Hydroxysteroid Dehydrogenase Deficiency
Link: https://www.disgenet.org/browser/0/1/0/C0342471
